Cell type: Endothelial cell, Colon, Colon Cancer
Species: Homo sapiens
Database: CellMarker 2.0
Cell Ontology: CL:0000115
Papers: Identification of Novel Population-Specific Cell Subsets in Chinese Ulcerative Colitis Patients Using Single-Cell RNA Sequencing. Cellular and molecular gastroenterology and hepatology 2021 (PMID 33545427) | Single-cell transcriptomic profiling unravels the adenoma-initiation role of protein tyrosine kinases during colorectal tumorigenesis. Signal transduction and targeted therapy 2022 (PMID 35221332)
Tissue: Colon
Condition: Colon Cancer

Marker genes (2):
- VWF (von Willebrand factor): experiment (PMID 35221332)
- COL1A1 (collagen type I alpha 1 chain): experiment (PMID 33545427)
